# normal growth on trichostatin A

Organism: Schizosaccharomyces pombe
Source: PomBase single-locus phenotype annotations

A phenotype in which vegetative cell population growth is normal (i.e. indistinguishable from wild type) in a medium containing trichostatin A.

Genes whose perturbation gives this phenotype (117):
- abc3 (multi drug resistance-associated protein abc3): abc3delta (deletion, cell growth assay) PMID:21340088
- abc4 (vacuolar phytochelatin and glutathione S-conjugate ABC family transmembrane transporter Abc4): abc4delta (deletion, cell growth assay) PMID:21340088
- amf1 (transporter Amf1): amf1delta (deletion, cell growth assay) PMID:23861937
- apl4 (AP-1 complex subunit gamma): apl4delta (deletion, cell growth assay) PMID:23861937
- apl6 (AP-3 adaptor complex subunit Apl6): apl6delta (deletion, cell growth assay) PMID:23861937
- aps3 (AP-3 adaptor complex subunit Aps3): aps3delta (deletion, cell growth assay) PMID:23861937
- ash2 (Set1C complex and Lid2 complex subunit Ash2-trithorax family): ash2delta (deletion, cell growth assay) PMID:23861937
- asn2 (asparagine synthase): asn2delta (deletion, cell growth assay) PMID:23861937
- atm1 (ABC family Fe transporter Atm1): atm1delta (deletion, cell growth assay) PMID:21340088
- atp14 (F1-ATPase subunit H): atp14delta (deletion, cell growth assay) PMID:23861937
- bdc1 (bromodomain-containing protein 1): bdc1delta (deletion, cell growth assay) PMID:23861937
- bit61 (Protor homolog, Bit61): bit61delta (deletion, cell growth assay) PMID:23861937
- caf5 (plasma membrane spermine family transmembrane transporter Caf5): caf5delta (deletion, cell growth assay) PMID:23861937
- cay1 (cactin): cay1delta (deletion, cell growth assay) PMID:23861937
- clg1 (cyclin Clg1): clg1delta (deletion, cell growth assay) PMID:23861937
- coq12 (NADH-dependent flavin oxidoreductase): coq12delta (deletion, cell growth assay) PMID:23861937
- coq4 (ubiquinone biosynthesis protein Coq4): coq4delta (deletion, cell growth assay) PMID:23861937
- csn1 (COP9/signalosome complex subunit Csn1): csn1delta (deletion, cell growth assay) PMID:23861937
- csn2 (COP9/signalosome complex subunit Csn2): csn2delta (deletion, cell growth assay) PMID:23861937
- cys2 (homoserine O-acetyltransferase): cys2delta (deletion, cell growth assay) PMID:23861937
- def1 (RNAPII degradation factor Def1): def1delta (deletion, cell growth assay) PMID:23861937
- deg1 (tRNA-pseudouridine synthase): deg1delta (deletion, cell growth assay) PMID:23861937
- dep1 (Rpd3L histone deacetylase complex subunit, Sds3-like family protein Dep1): dep1delta (deletion, cell growth assay) PMID:23861937
- dis32 (3'-5'-exoribonuclease Dis32): dis32delta (deletion, cell growth assay) PMID:23861937
- emp70 (EMP70 family endosomal transport protein Emp70): emp70delta (deletion, cell growth assay) PMID:23861937
- erd1 (EXS domain-containing protein): erd1delta (deletion, cell growth assay) PMID:23861937
- fil1 (zf-GATA type transcription factor): fil1delta (deletion, cell growth assay) PMID:23861937
- gar2 (nucleolin): gar2delta (deletion, cell growth assay) PMID:23861937
- gdh1 (NADP-specific glutamate dehydrogenase Gdh1): gdh1delta (deletion, cell growth assay) PMID:23861937
- hap2 (Ino80 complex subunit): hap2delta (deletion, cell growth assay) PMID:23861937
- hhf2 (histone H4 h4.2): hhf2-KR (amino_acid_mutation, Not assayed or wild type, cell growth assay) PMID:30992049
- hmt2 (sulfide-quinone oxidoreductase): hmt2delta (deletion, cell growth assay) PMID:23861937
- hob3 (BAR adaptor protein Hob3): hob3delta (deletion, cell growth assay) PMID:23861937
- hrp1 (CENP-A chaperone, CHD family Hrp1): hrp1delta (deletion, cell growth assay) PMID:15908586
- hrp3 (CHD family chromatin remodeller Hrp3): hrp3delta (deletion, cell growth assay) PMID:15908586
- hsp104 (heat shock protein Hsp104): hsp104delta (deletion, cell growth assay) PMID:23861937
- hus5 (small ubiquitin-like modifier-conjugating enzyme Hus5): hus5delta (deletion, cell growth assay) PMID:23861937
- iec1 (Ino80 complex subunit Iec1): iec1delta (deletion, cell growth assay) PMID:23861937
- imp1 (importin alpha family nuclear import signal receptor adaptor Imp1): imp1delta (deletion, cell growth assay) PMID:23861937
- ips1 (GIDA family tRNA uridine 5-carboxymethylaminomethyl modification enzyme): ips1delta (deletion, cell growth assay) PMID:23861937
- ivn1 (aminophospholipid translocase regulatory protein Ivn1): ivn1delta (deletion, cell growth assay) PMID:23861937
- kgd1 (alpha-ketoglutarate dehydrogenase): kgd1delta (deletion, cell growth assay) PMID:23861937
- leo1 (RNA polymerase II-associated Paf1 complex protein Leo1): leo1delta (deletion, cell growth assay) PMID:23861937
- loz1 (zf-C2H2 type transcription factor): loz1delta (deletion, cell growth assay) PMID:23861937
- lys9 (saccharopine dehydrogenase): lys9delta (deletion, cell growth assay) PMID:23861937
- mam1 (M-factor transmembrane transporter Mam1): mam1delta (deletion, cell growth assay) PMID:23861937
- mhf1 (protein mhf1): mhf1delta (deletion, cell growth assay) PMID:23861937
- mmd1 (deoxyhypusine hydroxylase): mmd1delta (deletion, cell growth assay) PMID:23861937
- mms19 (TFIIH regulator Mms19): mms19delta (deletion, cell growth assay) PMID:23861937
- mpn1 (3'-5'-RNA exonuclease Mpn1): mpn1delta (deletion, cell growth assay) PMID:23861937
- mrpl1 (mitochondrial 54S ribosomal protein uL1m): mrpl1delta (deletion, cell growth assay) PMID:23861937
- msc1 (Swr1 complex histone demethylase subunit Msc1): msc1delta (deletion, cell growth assay) PMID:26510788
- mso1 (exocytic docking protein Mso1): mso1delta (deletion, cell growth assay) PMID:23861937
- mug14 (adducin, involved in actin cytoskeleton organization): mug14delta (deletion, cell growth assay) PMID:23861937
- mug24 (rrm type RNA-binding protein): mug24delta (deletion, cell growth assay) PMID:23861937
- mug68 (protein mug68): mug68delta (deletion, cell growth assay) PMID:23861937
- mug86 (acetate transmembrane transporter): mug86delta (deletion, cell growth assay) PMID:23861937
- nap1 (histone H2A-H2B chaperone Nap1): nap1delta (deletion, cell growth assay) PMID:23861937
- nht1 (Ino80 complex HMG box subunit Nht1): nht1delta (deletion, cell growth assay) PMID:23861937
- osh42 (oxysterol binding protein): osh42delta (deletion, cell growth assay) PMID:23861937
- otg2 (alpha-1,3-galactosyltransferase Otg2): otg2delta (deletion, cell growth assay) PMID:23861937
- pab2 (poly(A)-binding protein Pab2): pab2delta (deletion, cell growth assay) PMID:23861937
- pmk1 (MAP kinase Pmk1): pmk1delta (deletion, cell growth assay) PMID:23861937
- pms1 (MutL family mismatch-repair protein Pms1): pms1delta (deletion, cell growth assay) PMID:23861937
- ppn1 (cleavage and polyadenylation specificity factor complex-associated protein): ppn1delta (deletion, cell growth assay) PMID:23861937
- ppr6 (PPR-repeat protein ppr6): ppr6delta (deletion, cell growth assay) PMID:23861937
- pqr1 (ubiquitin-protein ligase E3): pqr1delta (deletion, cell growth assay) PMID:23861937
- puf4 (RNA-binding protein): puf4delta (deletion, cell growth assay) PMID:23861937
- rad24 (14-3-3 protein Rad24): rad24delta (deletion, cell growth assay) PMID:23861937
- rap1 (telomere-binding protein Rap1): rap1delta (deletion, cell growth assay) PMID:23861937
- ras1 (GTPase Ras1): ras1delta (deletion, cell growth assay) PMID:23861937
- rbk1 (ribokinase): rbk1delta (deletion, cell growth assay) PMID:23861937
- rdi1 (Rho GDP dissociation inhibitor Rdi1): rdi1delta (deletion, cell growth assay) PMID:23861937
- rhn1 (RNA polymerase II transcription termination factor): rhn1delta (deletion, cell growth assay) PMID:23861937
- rho3 (Rho family GTPase Rho3): rho3delta (deletion, cell growth assay) PMID:23861937
- rip1 (ubiquinol--cytochrome-c reductase catalytic subunit Rip1): rip1delta (deletion, cell growth assay) PMID:23861937
- rpb9 (DNA-directed RNA polymerase II core subunit Rpb9): rpb9delta (deletion, cell growth assay) PMID:23861937
- rpl2102 (60S ribosomal protein eL21): rpl2102delta (deletion, cell growth assay) PMID:23861937
- rps2801 (40S ribosomal protein eS28): rps2801delta (deletion, cell growth assay) PMID:23861937
- sap18 (SAP128 family histone deacetylase complex subunit): sap18delta (deletion, cell growth assay) PMID:23861937
- scs7 (sphingolipid alpha-hydroxylase): scs7delta (deletion, cell growth assay) PMID:23861937
- sft2 (transport protein Sft2): sft2delta (deletion, cell growth assay) PMID:23861937
- sol1 (SWI/SNF complex subunit Sol1): sol1delta (deletion, cell growth assay) PMID:23861937
- spf1 (Set1C PHD finger subunit Spf1): spf1delta (deletion, cell growth assay) PMID:23861937
- SPOM_SPAC1705.02 (uncharacterized protein): SPAC1705.02delta (deletion, cell growth assay) PMID:23861937
- SPOM_SPAC1805.16C (purine nucleoside phosphorylase): SPAC1805.16cdelta (deletion, cell growth assay) PMID:23861937
- SPOM_SPAC18G6.13 (uncharacterized protein): eas1delta (deletion, cell growth assay) PMID:23861937
- SPOM_SPAC29B12.11C (WW domain-binding protein): SPAC29B12.11cdelta (deletion, cell growth assay) PMID:23861937
- SPOM_SPAC4G8.08 (mitochondrial iron ion transporter): mrs4delta (deletion, cell growth assay) PMID:23861937
- SPOM_SPAC56F8.12 (uncharacterized protein): SPAC56F8.12delta (deletion, cell growth assay) PMID:23861937
- SPOM_SPAC8E11.05C (uncharacterized protein): laa2delta (deletion, cell growth assay) PMID:23861937
- SPOM_SPAC9.02C (polyamine N-acetyltransferase): SPAC9.02cdelta (deletion, cell growth assay) PMID:23861937
- SPOM_SPBC1198.03C (uncharacterized protein): SPBC1198.03cdelta (deletion, cell growth assay) PMID:23861937
- SPOM_SPBC1271.10C (transporter): SPBC1271.10cdelta (deletion, cell growth assay) PMID:23861937
- SPOM_SPBC1773.12 (transcription factor): SPBC1773.12delta (deletion, cell growth assay) PMID:23861937
- SPOM_SPBC30D10.14 (dienelactone hydrolase family protein): SPBC30D10.14delta (deletion, cell growth assay) PMID:23861937
- SPOM_SPBC3E7.09 (Sad1-UNC-like protein): SPBC3E7.09delta (deletion, cell growth assay) PMID:23861937
- SPOM_SPBP4H10.17C (carboxyl methyl esterase): SPBP4H10.17cdelta (deletion, cell growth assay) PMID:23861937
- SPOM_SPCC126.08C (lectin family glycoprotein receptor): SPCC126.08cdelta (deletion, cell growth assay) PMID:23861937
- SPOM_SPCC1739.01 (zf-CCCH type zinc finger protein): SPCC1739.01delta (deletion, cell growth assay) PMID:23861937
- SPOM_SPCC297.05 (diacylglycerol-binding protein): SPCC297.05delta (deletion, cell growth assay) PMID:23861937
- SPOM_SPCC794.03 (thiamine transporter): SPCC794.03delta (deletion, cell growth assay) PMID:23861937
- srb10 (mediator complex cyclin-dependent protein kinase subunit Srb10): srb10delta (deletion, cell growth assay) PMID:23861937
- ste20 (target of rapamycin complex 2 subunit ste20): ste20delta (deletion, cell growth assay) PMID:23861937
- tfs1 (transcription elongation factor Tfs1): tfs1delta (deletion, cell growth assay) PMID:23861937
- the13 (acyl-CoA thioesterase): the13delta (deletion, cell growth assay) PMID:23861937
- tim21 (TIM23 translocase complex subunit Tim21): tim21delta (deletion, cell growth assay) PMID:23861937
- tma23 (ribosome biogenesis protein): tma23delta (deletion, cell growth assay) PMID:23861937
- tsc2 (Rheb GAP, tuberin Tsc2): tsc2delta (deletion, cell growth assay) PMID:23861937
- tup11 (transcriptional corepressor Tup11): tup11delta (deletion, cell growth assay) PMID:23861937
- tup12 (transcriptional corepressor Tup12): tup12delta (deletion, cell growth assay) PMID:23861937
- uri1 (prefoldin-like protein): uri1delta (deletion, cell growth assay) PMID:23861937
- vps24 (ESCRT-III subunit protein VPS24): vps24delta (deletion, cell growth assay) PMID:23861937
- vps45 (vacuolar sorting protein Vps45): vps45delta (deletion, cell growth assay) PMID:23861937
- wdr44 (WD repeat-containing protein): wdr44delta (deletion, cell growth assay) PMID:23861937
- wwm3 (protein wwm3): wwm3delta (deletion, cell growth assay) PMID:23861937
- zhf1 (ER zinc importer, CDF family, Zhf1): zhf1delta (deletion, cell growth assay) PMID:23861937

Identifier: FYPO:0002620
Synonyms: normal cell population growth in presence of trichostatin A; normal cell population growth on trichostatin A; normal vegetative cell population growth on trichostatin A
Parent terms: is a normal vegetative cell population growth
